Organism: Homo sapiens
Source: ChEA3 tissue library, urinary
Content: genes co-expressed with the factor in samples of this tissue

Co-expressed genes (300):
ZNF432, MPV17L, AC074141.3, ZNF17, ZNF708, CTD-2245F17.3, PROX2, N4BP2L2, ZNF350, ZNF320, CTD-2026D20.3, ZNF814, ZNF613, TMEM161B, TOR1AIP2, SBF2, BMS1P1, SLC10A1, ZNF506, ZNF431, ZNF606, RP11-226E21.4, THAP6, ZNF675, ZNF514,
ZNF765, POLR2J3, ZNF549, LRIG2, NPIPB4, ZNF577, ZNF605, ZNF264, ZNF726, SAR1B, ZNF891, ZNF329, ZNF321P, ZNF548, ZNF587, FBXL20, ZNF587B, ZNF528, PBOV1, AGO3, ARL17B, ZNF383, ZNF790, MTCYBP32, ZNF841,
CTD-2540L5.9, BTBD18, KCNRG, TAS2R3, ZNF345, DPH6, ZNF175, BCLAF3, ZNF254, PCBD2, TYW5, ZNF552, SRP72P2, ZNF763, ZNF789, ARHGEF12, ZNF253, CENATAC, TMEM67, ZNF776, RP11-346C16.1, ZNF570, NKTR, C6orf163, ZSCAN23,
HMGB3P21, SMAD2, ZNF429, ZNF557, ZNF546, SLC35A3, LINC02210, MED28, MDM2, SMG1, MDM4, ZNF599, TSSK4, ARIH1, RPL7AP2, MTPAP, HERC4, SLC60A2, RP11-474L11.5, RPL10AP1, ZNF136, SCAND2P, ZNF28, GK5, SRMP2,
MAPKAPK5, VPS53, ATP8A2P2, ZNF7, ZNF397, ZNF829, RP11-114M5.1, GPATCH2L, UBN2, TAS2R4, ZNF430, EPB41L4A, CATSPER2, MTND4P32, NCBP3, GABPB2, TRIM52, YIPF4, ZBTB25, AVIL, ZNF230, RP11-648O15.1, ZFP14, NBR2, ZNF714,
ZNF207, ZNF766, DMAC2L, RP11-420K10.1, EFCAB11, TVP23C, ETF1P2, DPY19L4, RGS17, ZNF614, RP11-1174L13.2, HCAR1, SUZ12P1, RP3-522J7.5, PSMD10P1, CTC-559E9.6, ZNF445, KRABD2, SMG1P7, KRR1P1, ZNF283, ZNF780B, UBE2Q2P2, TM2D1, DNAL1,
ATG14, ZNF417, CABP4, POLK, ZNF100, ZNF20, VENTXP4, ZNF813, SETDB2, ZNF8, FAM151B, ZNF382, HIF1AN, AC073551.1, ZNF713, BMPR1A, MTND1P32, ABI2, ESCO1, ZNF568, RP1-168P16.3, ZNF844, RP11-437B10.1, RPP14, DDX17,
RSPH3, KANSL1, ZNF630, MRLN, TMEM68, PUS10, EXOSC6, AC002400.1, ZNF808, ZBTB8A, ZNF626, AP5S1, RP11-578F21.1, SLC35E3, ARPIN, DZANK1, ZNF566, GP6, ZNF268, IZUMO1, SPRYD4, ZNF793, ZNF674, ZNF611, SCAI,
AC010287.1, TSPAN10, AC010240.2, CATSPERB, MED17, NRDE2, IPO5P1, SLC25A16, PLEKHH1, C9orf85, DRC8, PAPOLG, TAS2R31, CHST12, YWHAQP5, RP11-34P1.1, MSS51, ODCP, MTO1, ANGEL2, ZNF561, DUSP28, GCNA, RP11-95J11.1, RP11-333E13.4,
CTD-2554C21.2, GATAD1, GPRASP3, IDO2, RPL7AP65, ZNF69, RP4-814D15.1, RP11-665C16.1, RP11-1016B18.1, TRAPPC2, WDR73, BCAS4, ZNF619, DLEU1, IRAK4, HEATR9, ZNF621, SPACA7, RAD9B, ZNF91, RP11-995C19.2, NOL9, TRPC5, GUSBP2, RP11-436M15.1,
RP11-229P13.2, DNAJC24, FCAR, C3orf62, RP11-75A9.3, CFLAR, XRN1, PLA2G2C, VTI1A, TRIM13, RP4-633I8.3, AL360294.1, AC009967.3, XBP1P1, TAS2R13, ANKDD1A, ZNF451, DAPK2, RP11-286N22.8, GTF2IRD2, METTL6, MCPH1, ZNF846, TRMT10B, ATP6V0A2,
BTBD10P2, FARP1, USP8, CHFR, ZNF26, HEMK1, SPATA31C1, ECT2L, FAM227A, CA5A, RP11-798G7.4, PCSK7, RP11-444E17.6, ZNF101, RP11-33B1.1, COX18, ZNF70, METTL2B, THADA, HMGB1P14, ZNF600, RP11-551L14.4, ZMYND19P1, MYL10, GNAI3

Transcription factor: ZNF615 (zinc finger protein 615)
